ZNF224 (zinc finger protein 224)
Homo sapiens, ChEA3 tissue library, retina

Content: genes co-expressed with the factor in samples of this tissue

Co-expressed genes (300):
LINC02210, FAM227A, ZNF814, GSDMB, L3MBTL1, HEMK2, DZANK1, ZNF765, ZNF419, ZNF225, AC024560.3, ZNF546, ZNF529, ZNF8, STARD9, ZNF585A, POLR1HASP, TM2D3, ARL10, ZNF285, ZNF286B, AP000347.2, ZNF334, ZNF37BP, ZNF431,
PAK1, HEMK1, ZNF382, ZNF558, ZNF430, KRABD5, ZNF493, GPR137C, ZNF100, ZC3H8, ZNF234, ZNF587, ZNF439, HERC2P9, ARMCX4, CEP43, ZDHHC15, ZNF347, ZNF445, GOLGA2P5, ZNF793, DRC8, CARD8, NBPF1, SEPTIN7P2,
ZNF766, ZNF840P, GFOD2, LRCH3, HINFP, ADCY10P1, TVP23A, ZNF333, LINS1, ZNF527, ZNF83, ZNF788P, ZNF549, S100PBP, RSPRY1, ZNF726, ZNF813, ZNF542P, ANGPT4, PDE1B, ARPIN, RSRP1, PIK3C3, FSD2, ZNF891,
ENTPD1, CSPG4P12, C15orf40, ZNF284, RP11-111M22.2, TPM3P9, ZNF785, C2orf92, RPP14, CACNA1E, CYP4F35P, KLF8, GATAD1, USP41P, SLC1A6, CHRM5, ZBTB8B, CECR7, ALG9, TCEANC2, ZSCAN30, CHRNA7, ZNF649, KCNK10, ZNF605,
ZNF506, ZNF320, ZNF562, ZNF826P, ELMOD3, FGF13, ZNF226, ZNF19, ZNF383, ZNF471, AR, PAXIP1, ODF2L, TBCK, ZNF780A, PTGES3L, ZNF426, NCBP3, TUBGCP4, CTD-2542C24.2, EFHC1, ZNF480, NPIPB4, LY6G5B, CCDC180,
GK5, ZNF397, EP400P1, PPHLN1, CTD-2554C21.2, RYR3, CACNA1A, ZNF200, CLEC2D, DTWD1, ST8SIA5, ZNF429, ZNF343, GTF2IP20, HPX, ZNF599, FIRRM, MTND2P40, ZNF583, GABPB2, ZNF114, TAMM41, DET1, RPS6KA5, THUMPD1,
RRN3P1, HUNK, DDHD1, OSGEP, CRLF3, ZNF674, ZNF548, MPV17L, PDE10A, MITD1, ZNF280D, AVIL, ZNF568, DACT3, TPTEP1, USP33, GOLGA8J, GPALPP1, EGFL8, LRP2BP, ZNF26, KEL, THAP6, LLNLF-187D8.1, TTLL9,
CRYBB2P1, FRMD7, ZBTB8A, PEAK1, ZNF829, ZFP14, ZKSCAN3, GSTM2, ZNF767P, FER, ZNF154, SCN11A, GANC, ZNF85, NPIPA1, ZNF93, LRRC28, SEPTIN14, CDH8, ABCB4, DRAXIN, INTU, ZNF774, RBM28, MED28,
SRD5A1, PARP6, NEXMIF, CCDC90B, CREB5, SLC25A40, ARPP21, ZNF70, KIN, ZNF850, PRDM7, NPIPB5, NAIP, KATNAL2, TTC34, KPNA5, CFLAR, RP11-271K11.5, GTF2IRD2, ZNF101, ZNF667, B4GALNT2, PEX26, ZNF585B, HIBCH,
ZCCHC8, SPEF2, TPCN2, PLCXD1, RUFY2, CIBAR2, PRPF3, ZNF264, PGBD2, CFAP70, SFXN2, PPIP5K2, MCM9, SLC6A4, GOLGA8R, CDH26, BLOC1S6, PLG, CTD-2623N2.3, LINC00680, MTCO3P43, CCDC30, ZNF557, GRIN2B, TACC2,
KCTD19, SZT2, TMEM170A, C12orf76, ADAT2, RIPOR2, TMEM45A, NEU3, SCAND2P, EFCAB12, FAM221A, ZNF567, ZNF713, RPAIN, FAM241A, ADGRF5P1, ZNF675, CYB5R5, MTND5P1, ZNHIT3, TPRXL, PDE3B, KANSL1L, DISP2, TPTE2P6,
MIPOL1, RP11-437B10.1, COL28A1, CYP4A11, ORC4, MTERF1, DMAC2L, FHDC1, WDR72, BTN1A1, FMO5, PRR3, ANKFN1, DHODH, SPATA6L, RP11-52B19.10, USP8, SERTAD4BP, CBFA2T2, CSAD, XRCC2, SULT1C5P, FRA10AC1, KIAA1755, AGO3
